adaptive immune response based on somatic recombination of immune receptors built from immunoglobulin superfamily domains
Mus musculus, miEAA, miRPathDB GO Biological process mature

microRNAs (18):
mmu-miR-1224-5p, mmu-miR-1968-5p, mmu-miR-291a-5p, mmu-miR-291b-5p, mmu-miR-3058-5p, mmu-miR-3074-1-3p, mmu-miR-3077-3p, mmu-miR-328-3p, mmu-miR-331-3p, mmu-miR-335-5p, mmu-miR-3475-3p, mmu-miR-378a-3p, mmu-miR-409-3p, mmu-miR-486a-5p, mmu-miR-486b-5p, mmu-miR-493-3p, mmu-miR-5133, mmu-miR-673-3p
